Organism: Rattus norvegicus
Source: Gene Ontology annotations
Aspect: biological process
Evidence codes: IBA biological aspect of ancestor; ISO sequence orthology; ISS sequence or structural similarity

Genes annotated directly (6):
- Myh6 (myosin heavy chain 6): acts upstream of or within, ISO
- Myh10 (myosin heavy chain 10): acts upstream of or within, ISO
- Klhl41 (kelch-like family member 41): involved in, ISS; ISO
- Tmod1 (tropomodulin 1): acts upstream of or within, ISO | involved in, IBA
- Neurl2 (neuralized E3 ubiquitin protein ligase 2): acts upstream of or within, ISO
- Capn3 (calpain 3): acts upstream of or within, ISO | involved in, ISS

Genes annotated directly: involved in, IBA (8):
Flii Tmod2 Lmod1 Myl9 Tmod4 Lmod2 Pgm5 Lmod3

Further genes annotated to more specific terms (53):
Tpm1, Mylk3, Plec, Mylk4, Actn2, RGD1565323, Xirp1, Pdgfrb, Ttn, Myoz2, Actc1, Flnc, Fhod3, Srf, Myoz1, Csrp2, Nkx2-5, Itgb1, Mybph, Ldb3, Tnnt1, Casq2, Myl2, Mybpc1, Nrap,
Mybpc2, Tcap, Myom3, Pdgfra, Adprhl1, Tnnt2, Bmp10, Cfl2, Actg1l1, Synpo2l, Casq1, Krt19, Mybpc3, Csrp1, Myom1, Six4, Mypn, Prkar1a, Acta1, Csrp3, Nebl, Prox1, Myom2, Tnnt3, Actg1,
Krt8, Wdr1, Cflar

GO term: myofibril assembly
Formation of myofibrils, the repeating units of striated muscle.
Identifier: GO:0030239
Parent terms: is a cellular component assembly involved in morphogenesis; is a actomyosin structure organization; is a supramolecular fiber organization; is a membraneless organelle assembly; part of striated muscle cell development
Child terms with annotated genes: skeletal myofibril assembly (8); sarcomere organization (47); sarcomerogenesis (3); cardiac myofibril assembly (16); striated muscle myosin thick filament assembly (2)
